# hydroxyethylthiazole kinase activity

Organism: Schizosaccharomyces pombe
Source: Gene Ontology annotations
Aspect: molecular function
Evidence codes: IEA electronic annotation; ISO sequence orthology

Catalysis of the reaction: 5-(2-hydroxyethyl)-4-methylthiazole + ATP = 4-methyl-5-(2-phosphoethyl)-thiazole + ADP + 2 H+.

Genes annotated directly (1):
- thi4 (bifunctional thiamine-phosphate dipyrophosphorylase/hydroxyethylthiazole kinase): enables, IEA; ISO

Identifier: GO:0004417
Parent terms: is a kinase activity; is a phosphotransferase activity, alcohol group as acceptor
